Organism: Candida tropicalis MYA-3404
Source: Gene Ontology annotations
Aspect: molecular function
Further genes annotated only to more specific terms: 406
Evidence codes: IEA electronic annotation

Genes annotated directly (3):
- CTRG_05382 (putative monooxygenase): enables, IEA
- RNR22 (Rnr22p): enables, IEA
- RNR21 (ribonucleotide-diphosphate reductase subunit): enables, IEA

GO term: transition metal ion binding
Binding to a transition metal ions; a transition metal is an element whose atom has an incomplete d-subshell of extranuclear electrons, or which gives rise to a cation or cations with an incomplete d-subshell. Transition metals often have more than one valency state. Biologically relevant transition metals include vanadium, manganese, iron, copper, cobalt, nickel, molybdenum and silver.
Identifier: GO:0046914
Parent terms: is a metal ion binding
Child terms with annotated genes: iron ion binding (48); copper ion binding (13); zinc ion binding (341); manganese ion binding (5)
